siRNA 3'-end processing
Sus scrofa, Gene Ontology annotations

The process of forming the mature 3' end of a siRNA molecule.

Identifier: GO:1990432
Synonyms: siRNA 3' end processing; small interfering RNA 3'-end processing
Parent terms: is a regulatory ncRNA 3'-end processing
Aspect: biological process
Evidence codes: IBA biological aspect of ancestor

Genes annotated directly (2):
- PARN (poly(A)-specific ribonuclease): involved in, IBA
- PNLDC1 (PARN like ribonuclease domain containing exonuclease 1): involved in, IBA
